Gene list: GLI1
Organism: Homo sapiens
Source: Harmonizome dataset MotifMap Predicted Transcription Factor Targets
Set type: transcription factor
Association: target gene-transcription factor associations predicted using known transcription factor binding site motifs
Measurement: association by computational motif search
GLI family zinc finger 1. This gene encodes a member of the Kruppel family of zinc finger proteins. The encoded transcription factor is activated by the sonic hedgehog signal transduction cascade and regulates stem cell proliferation. The activity and nuclear localization of this protein is negatively regulated by p53 in an inhibitory loop. Multiple transcript variants encoding different isoforms have been found for this gene. [provided by RefSeq, May 2009] (NCBI Entrez Gene Database, 2735)

Genes (79):
- TYROBP (transmembrane immune signaling adaptor TYROBP)
- PRUNE2 (prune homolog 2 with BCH domain)
- GABRG2 (gamma-aminobutyric acid type A receptor subunit gamma2)
- ADGRL3 (adhesion G protein-coupled receptor L3)
- ANKRD63 (ankyrin repeat domain 63)
- THSD7B (thrombospondin type 1 domain containing 7B)
- SOX8 (SRY-box transcription factor 8)
- MAT2A (methionine adenosyltransferase 2A)
- HECTD3 (HECT domain E3 ubiquitin protein ligase 3)
- TGIF2-RAB5IF (TGIF2-RAB5IF readthrough)
- DUSP7 (dual specificity phosphatase 7)
- CLN6 (CLN6 transmembrane ER protein)
- NUP35 (nucleoporin 35)
- NRGN (neurogranin)
- UPF1 (UPF1 RNA helicase and ATPase)
- NAV3 (neuron navigator 3)
- MIR3193 (microRNA 3193)
- PACRG (parkin coregulated)
- COG4 (component of oligomeric golgi complex 4)
- FNDC1 (fibronectin type III domain containing 1)
- LYPD6 (LY6/PLAUR domain containing 6)
- SLC4A4 (solute carrier family 4 member 4)
- DHX30 (DExH-box helicase 30)
- CNTNAP1 (contactin associated protein 1)
- ELOB (elongin B)
- CFC1B (cryptic, EGF-CFC family member 1B)
- RAB34 (RAB34, member RAS oncogene family)
- ADAR (adenosine deaminase RNA specific)
- ARHGAP33 (Rho GTPase activating protein 33)
- DCAF7 (DDB1 and CUL4 associated factor 7)
- GGT7 (gamma-glutamyltransferase 7)
- NTN3 (netrin 3)
- BCL6 (BCL6 transcription repressor)
- ADK (adenosine kinase)
- IGF2BP1 (insulin like growth factor 2 mRNA binding protein 1)
- TENM3 (teneurin transmembrane protein 3)
- THRAP3 (thyroid hormone receptor associated protein 3)
- PRR3 (proline rich 3)
- SYNPO2 (synaptopodin 2)
- ZNF362 (zinc finger protein 362)
- IER5L (immediate early response 5 like)
- LPCAT3 (lysophosphatidylcholine acyltransferase 3)
- CXXC5 (CXXC finger protein 5)
- SAMD1 (sterile alpha motif domain containing 1)
- KDM4B (lysine demethylase 4B)
- KCND2 (potassium voltage-gated channel subfamily D member 2)
- FOXL1 (forkhead box L1)
- ADGRG6 (adhesion G protein-coupled receptor G6)
- SCMH1 (Scm polycomb group protein homolog 1)
- PRDM8 (PR/SET domain 8)
- PEBP1 (phosphatidylethanolamine binding protein 1)
- TAF1B (TATA-box binding protein associated factor, RNA polymerase I subunit B)
- LATS1 (large tumor suppressor kinase 1)
- FSTL3 (follistatin like 3)
- UNC80 (unc-80 subunit of NALCN channel complex)
- THADA (THADA armadillo repeat containing)
- JARID2 (jumonji and AT-rich interaction domain containing 2)
- LOC100128176
- EXTL3 (exostosin like glycosyltransferase 3)
- ERF (ETS2 repressor factor)
- ZNRF3 (zinc and ring finger 3)
- GLI1 (GLI family zinc finger 1)
- HOXD12 (homeobox D12)
- FANCD2 (FA complementation group D2)
- SUFU (SUFU negative regulator of hedgehog signaling)
- MIR96 (microRNA 96)
- DNER (delta/notch like EGF repeat containing)
- ASIC4 (acid sensing ion channel subunit family member 4)
- ODF2 (outer dense fiber of sperm tails 2)
- PCDHGA2 (protocadherin gamma subfamily A, 2)
- TMEM256 (transmembrane protein 256)
- SLC35F6 (solute carrier family 35 member F6)
- SH3BP1 (SH3 domain binding protein 1)
- ISOC1 (isochorismatase domain containing 1)
- TGIF2 (TGFB induced factor homeobox 2)
- MAP7D1 (MAP7 domain containing 1)
- GHR (growth hormone receptor)
- GTF2IRD1 (GTF2I repeat domain containing 1)
- CA14 (carbonic anhydrase 14)
